Organism: Mus musculus
Source: miEAA, GO Annotations indirect mature

microRNAs (16):
- mmu-miR-154-3p
- mmu-miR-17-5p
- mmu-miR-297a-5p
- mmu-miR-30e-5p
- mmu-miR-329-3p
- mmu-miR-362-3p
- mmu-miR-362-5p
- mmu-miR-377-3p
- mmu-miR-466f-3p
- mmu-miR-466i-3p
- mmu-miR-466q
- mmu-miR-467f
- mmu-miR-485-3p
- mmu-miR-669c-3p
- mmu-miR-703
- mmu-miR-99a-5p

microRNA set: histone octamer slider activity (GO:0140751)
